Organism: Homo sapiens
Source: Gene Ontology annotations
Aspect: molecular function
Evidence codes: IBA biological aspect of ancestor; IPI physical interaction

Genes annotated directly (3):
- PRPF31 (pre-mRNA processing factor 31): enables, IPI with SNU13 PMID:17412961
- SNRPB (small nuclear ribonucleoprotein polypeptides B and B1): enables, IBA
- SNRPN (small nuclear ribonucleoprotein polypeptide N): enables, IBA

Further genes annotated to more specific terms (7):
- LEMD3 (LEM domain containing 3)
- RBM23 (RNA binding motif protein 23)
- RBM39 (RNA binding motif protein 39)
- SNRNP70 (small nuclear ribonucleoprotein U1 subunit 70)
- SNRPA (small nuclear ribonucleoprotein polypeptide A)
- SNRPD1 (small nuclear ribonucleoprotein D1 polypeptide)
- STRAP (serine/threonine kinase receptor associated protein)

GO term: snRNP binding
Binding to a small nuclear ribonucleoprotein particle.
Identifier: GO:0070990
Parent terms: is a ribonucleoprotein complex binding
Child terms with annotated genes: U1 snRNP binding (7); U2 snRNP binding (2)
